# ZNF579

Organism: Homo sapiens
Source: Enrichr library BioPlex 2017
Set type: proteins that physically interact with the named protein or belong to its complex
Resource: http://bioplex.hms.harvard.edu/

Genes (19):
- BHLHA15 (basic helix-loop-helix family member a15)
- CHCHD10 (coiled-coil-helix-coiled-coil-helix domain containing 10)
- CLEC3A (C-type lectin domain family 3 member A)
- E4F1 (E4F transcription factor 1)
- GET3 (guided entry of tail-anchored proteins factor 3, ATPase)
- GTF3C2 (general transcription factor IIIC subunit 2)
- LBR (lamin B receptor)
- MRPS15 (mitochondrial ribosomal protein S15)
- NEUROG3 (neurogenin 3)
- ODAPH (odontogenesis associated phosphoprotein)
- OSM (oncostatin M)
- P4HA3 (prolyl 4-hydroxylase subunit alpha 3)
- RBM23 (RNA binding motif protein 23)
- RSPO1 (R-spondin 1)
- TINAG (tubulointerstitial nephritis antigen)
- TNFRSF13B (TNF receptor superfamily member 13B)
- YY1AP1 (YY1 associated protein 1)
- ZNF707 (zinc finger protein 707)
- ZNF785 (zinc finger protein 785)
